# ZNF213 (zinc finger protein 213)

Organism: Homo sapiens
Source: ChEA3, Enrichr query co-occurrence library
Content: the 300 genes that most often appear with the factor in gene lists submitted for enrichment analysis

Co-occurring genes (298):
BHLHE40, EGR1, HHAT, NCOA3, TRAF3, GDF15, JUNB, HOOK2, ITM2C, DNPEP, DDR2, DDIT4, JUN, MELTF, ZFPM1, PXDN, EPN1, IRF7, MKNK2, CDKN1A, PRNP, HSPB1, RNASE12, MRTFA, PIGQ,
CTDSP2, PDPK1, HOOK1, SMIM29, MRPL41, ID1, LRIG1, CEBPB, FSCN1, NCOR2, PKN1, GNPDA1, FASN, SQSTM1, PLEC, DUSP12, GADD45B, RAB40C, CHD6, PRKCSH, ID3, NAPSA, BBC3, SLC7A5, NEURL1,
BCL3, GADD45A, MLF2, BCL6, PPDPF, ZBTB7A, KLF6, IER2, PPP1R15A, RIPOR1, AURKB, AGRN, GNB2, GUK1, ARHGDIA, ZFHX3, ID2, CIC, GAA, SLC19A1, ULK1, ZYX, JUND, INF2, MXD4,
STK11, PDLIM7, ISG15, FBRS, BCAR1, GRN, SRCAP, SCAND1, SLC1A5, CELSR1, CLCN7, ZBTB7B, CBX4, NR5A1, MIB2, TTYH3, ARMC5, SSBP4, TINAGL1, IRF1, SLC9A1, DDOST, DPYSL2, TCIRG1, RARA,
CIRBP, TRIM8, EFNA2, NOTCH1, VSIG2, ZBTB45, IRS2, NDRG1, FLYWCH1, PTP4A3, POLR1G, MED16, PGAP3, MAPK8IP3, ABCB1, WDR81, TRIB3, CLIP2, ZFP36L1, ATAD3A, FURIN, STAT6, SREBF1, FOS, MGRN1,
FANCA, TNRC18, SPHK2, PITRM1, FAM43A, RNPEPL1, SESN2, UBC, NR1H2, NFIC, SOX4, FOXP4, KLF2, GIT1, IRF2BPL, HES4, BTBD2, ARID1A, AP2A1, HMOX1, RALGDS, RBCK1, RAVER1, ISG20, CROCC,
ACAP3, SCAF1, UBALD1, NR4A1, ARHGEF2, KLF4, ATP13A1, GRINA, PIM3, COLEC11, HECA, FOSB, ALDOA, PIP5K1C, FAM89B, PLXNB2, TRABD, TCEA2, SLC75A1, MRPS12, IRF2BP2, TCF7L1, DUSP5, SERPINB8, MAZ,
PML, CITED2, FBRSL1, CXXC5, TSC22D4, YPEL3, SCRIB, ZNF205, KLF13, VPS28, ZNF219, SLC39A13, PIGU, ZNF467, PWWP2B, RNASEH1P1, ATP5F1D, TBL3, TP53INP2, REXO1, OSGIN1, PFKFB3, PPM1M, AHRR, LMF2,
SPSB3, CHPF, DGKQ, MYC, STUB1, MAP3K11, ZNF703, FASTK, NPPC, DLGAP4, FBXW5, CUX1, FOSL2, NDUFS7, SF3A2, GPR137, LCOR, RFX1, FAAP100, EHD1, ATF3, CTSD, HPCAL1, GATD3, FEM1C,
TP53INP1, NPDC1, NFIA, PAK4, SERTAD1, SMAD3, PGF, MAP1S, LAMA5, ABTB1, TBC1D10B, SLC25A22, PLEKHH3, TNK2, RPS6KA4, DVL1, BTG2, MXD1, DEDD2, LTBP4, MNT, WSB1, TIGD5, SLC25A23, ZNF598,
CCDC92, ZFP36, GIPC1, ARID5B, DDIT3, ARSA, TSC2, HMGA1, ZNF385A, SLC2A1, NR4A2, MAFB, DMPK, PLD3, H2AX, SHISA5, UPP1, JUP, OSER1, CKB, WIZ, ARID3A, HCFC1R1, SBNO2, THBS1,
PKM, BSG, MRC2, RHOB, LY6E, ZDHHC8, MXI1, ZNF668, ZNF503, KLF16, DGKZ, KDM6B, OGFR, TMEM129, VGLL4, SLC16A3, GADD45G, MYH9, OPLAH, E4F1, PKD1, UBXN6, ESRRA
